Organism: Mus musculus
Source: miEAA, KEGG mature

microRNAs (150):
mmu-let-7a-5p, mmu-let-7b-5p, mmu-let-7e-5p, mmu-let-7i-5p, mmu-miR-105, mmu-miR-106a-5p, mmu-miR-106b-5p, mmu-miR-1187, mmu-miR-1188-5p, mmu-miR-1192, mmu-miR-1195, mmu-miR-1198-5p, mmu-miR-122-5p, mmu-miR-124-3p, mmu-miR-125a-5p, mmu-miR-125b-5p, mmu-miR-129-1-3p, mmu-miR-129-2-3p, mmu-miR-130b-3p, mmu-miR-136-5p, mmu-miR-138-5p, mmu-miR-140-3p, mmu-miR-140-5p, mmu-miR-141-3p, mmu-miR-142a-3p,
mmu-miR-145a-5p, mmu-miR-146a-5p, mmu-miR-146b-5p, mmu-miR-149-5p, mmu-miR-150-5p, mmu-miR-151-5p, mmu-miR-155-5p, mmu-miR-15a-5p, mmu-miR-16-5p, mmu-miR-17-5p, mmu-miR-181a-5p, mmu-miR-181b-5p, mmu-miR-182-5p, mmu-miR-188-5p, mmu-miR-1894-5p, mmu-miR-1897-5p, mmu-miR-18a-5p, mmu-miR-18b-5p, mmu-miR-193a-3p, mmu-miR-193b-3p, mmu-miR-199a-5p, mmu-miR-19a-3p, mmu-miR-19b-3p, mmu-miR-1b-5p, mmu-miR-200a-3p,
mmu-miR-200b-3p, mmu-miR-200c-3p, mmu-miR-203-3p, mmu-miR-204-5p, mmu-miR-20a-5p, mmu-miR-210-3p, mmu-miR-211-5p, mmu-miR-2136, mmu-miR-223-3p, mmu-miR-23a-3p, mmu-miR-23b-3p, mmu-miR-23b-5p, mmu-miR-24-3p, mmu-miR-27a-3p, mmu-miR-27b-3p, mmu-miR-290a-3p, mmu-miR-290a-5p, mmu-miR-291b-3p, mmu-miR-292a-3p, mmu-miR-292a-5p, mmu-miR-296-3p, mmu-miR-297a-5p, mmu-miR-297b-3p, mmu-miR-297b-5p, mmu-miR-297c-5p,
mmu-miR-298-5p, mmu-miR-29a-3p, mmu-miR-29b-2-5p, mmu-miR-29b-3p, mmu-miR-3064-5p, mmu-miR-3082-3p, mmu-miR-3085-3p, mmu-miR-3087-3p, mmu-miR-3089-5p, mmu-miR-3097-5p, mmu-miR-30a-5p, mmu-miR-30b-5p, mmu-miR-30c-5p, mmu-miR-30d-5p, mmu-miR-30e-5p, mmu-miR-31-5p, mmu-miR-3102-3p, mmu-miR-3103-3p, mmu-miR-3110-5p, mmu-miR-324-3p, mmu-miR-329-3p, mmu-miR-335-3p, mmu-miR-3471, mmu-miR-351-5p, mmu-miR-362-3p,
mmu-miR-362-5p, mmu-miR-376b-3p, mmu-miR-376c-3p, mmu-miR-380-3p, mmu-miR-384-5p, mmu-miR-410-5p, mmu-miR-425-5p, mmu-miR-466a-3p, mmu-miR-466a-5p, mmu-miR-466b-3p, mmu-miR-466c-3p, mmu-miR-466d-3p, mmu-miR-466d-5p, mmu-miR-466e-3p, mmu-miR-466e-5p, mmu-miR-466f-3p, mmu-miR-466i-3p, mmu-miR-466i-5p, mmu-miR-466k, mmu-miR-466l-3p, mmu-miR-466l-5p, mmu-miR-466m-3p, mmu-miR-466n-3p, mmu-miR-466o-3p, mmu-miR-466p-3p,
mmu-miR-466p-5p, mmu-miR-466q, mmu-miR-467a-5p, mmu-miR-467f, mmu-miR-467g, mmu-miR-495-3p, mmu-miR-497b, mmu-miR-511-3p, mmu-miR-5125, mmu-miR-5127, mmu-miR-590-3p, mmu-miR-665-3p, mmu-miR-669c-3p, mmu-miR-669f-3p, mmu-miR-669m-3p, mmu-miR-675-3p, mmu-miR-692, mmu-miR-709, mmu-miR-743b-5p, mmu-miR-7b-5p, mmu-miR-875-5p, mmu-miR-876-3p, mmu-miR-9-5p, mmu-miR-93-5p, mmu-miR-98-5p

microRNA set: Inflammatory bowel disease
